# NDUFV1

Organism: Homo sapiens
Source: miEAA, NPInter mature

microRNAs (5):
hsa-miR-652-3p, hsa-miR-371a-3p, hsa-miR-758-3p, hsa-miR-491-3p, hsa-miR-1224-3p
